Organism: Homo sapiens
Source: Harmonizome dataset COMPARTMENTS Curated Protein Localization Evidence Scores
Set type: cellular component
Association: protein-cellular component associations by integrating evidence from manual literature curation
Measurement: association by literature curation

Genes (20):
- H2AB2 (H2A.B variant histone 2)
- H2AB1 (H2A.B variant histone 1)
- PELP1 (proline, glutamate and leucine rich protein 1)
- ICE2 (interactor of little elongation complex ELL subunit 2)
- SKIC3 (SKI3 subunit of superkiller complex)
- BCAS3 (BCAS3 microtubule associated cell migration factor)
- ZC3H8 (zinc finger CCCH-type containing 8)
- ICE1 (interactor of little elongation complex ELL subunit 1)
- ESR1 (estrogen receptor 1)
- SKIC8 (SKI8 subunit of superkiller complex)
- H2AB3 (H2A.B variant histone 3)
- ELL (elongation factor for RNA polymerase II)
- CTR9 (CTR9 component of Paf1/RNA polymerase II complex)
- PSIP1 (PC4 and SRSF1 interacting protein 1)
- PADI2 (peptidyl arginine deiminase 2)
- EXOSC5 (exosome component 5)
- EXOSC4 (exosome component 4)
- EXOSC3 (exosome component 3)
- AFF4 (ALF transcription elongation factor 4)
- EXOSC10 (exosome component 10)

Gene list: transcriptionally active chromatin
The ordered and organized complex of DNA and protein that forms regions of the chromosome that are being actively transcribed. (Gene Ontology, GO_0035327)
